Organism: Homo sapiens
Source: Harmonizome dataset TargetScan Predicted Nonconserved microRNA Targets
Set type: microRNA
Association: target gene-microRNA associations predicted using nonconserved miRNA seed sequences
Measurement: association by computational motif search

Genes (411):
ARMC1, FXYD3, OSR2, KRT25, CXCR6, SLC25A24, DMTF1, KCNIP4, NRAS, PHTF2, PARP12, CEP164, ARPC5, RTN3, ZNF697, TUBGCP4, RECK, LAX1, IFT38, LOC253044, PAX3, SPAG8, HLA-DRB4, WWP2, BAAT,
ANKRD22, EPCIP, LOC653486, CCSAP, BICD1, RTN4, FAM131A, IL12RB2, RNF41, ZNF154, DRD1, BNIP1, PRDM11, AGBL2, RNF135, TES, PHACTR4, PDE1C, IQCB1, LINC01565, FABP2, UQCR10, PFKFB4, NWD2, FBN2,
MED28, SAA2-SAA4, RBP7, PDE6B, CEP55, GOLPH3L, CLIC4, CACUL1, SAA4, SFTPA2, CFAP126, CHP1, URGCP, SCGB1C1, FOXF2, ANGEL1, LHPP, KIRREL1, C20orf202, TSPAN7, RRP36, ZNF37A, TKFC, CCNI2, RILPL2,
LRRC3, RBM20, FBXO2, FLNC, PURA, PDP1, ARL8B, PATE3, NLGN4X, ZNF365, SPATA33, SPTLC1, BTBD7, RSAD1, DARS1, TBC1D20, PLAU, NKX2-3, PRPS2, PCP4L1, OPCML, SMARCC1, NUP58, SSTR5, DNASE1L1,
CCDC169-SOHLH2, PGLYRP4, MXRA7, TMEM151A, ALPK2, TGFB3, SMIM12, INSL3, CREB3L3, CDIPT, ACP3, SOHLH2, BDKRB2, CCDC92, SMPD4, PAICS, TTC28, LRRC59, FOXP3, ZNF750, UQCRQ, DCAF8L1, MYO15A, CARNS1, PLEKHH2,
IL18BP, UCN2, SSX5, GPR68, TTI1, MYLK2, NPHP3, ST6GAL1, ULK1, PODN, CARINH, SAMM50, MAN2A2, IKBKB, VIPAS39, SPG7, RPL23A, LILRA6, ADAMTS16, KLF1, CMTM3, SLC40A1, SAMD11, AKR1E2, ZNF202,
RNF213, RNF4, ATP1A1, BCS1L, KBTBD13, P2RY2, EBI3, CX3CR1, SLC25A27, PITX2, ATP6V0D2, COL6A2, ITGA5, VAX2, ITSN1, ZFP28, RORA, RCE1, CYP2S1, KAZN, GPR161, C2CD4C, AFF2, GDE1, HPD,
KCNE1, PPP1R7, PSKH1, CHID1, HMG20B, THBD, CSDC2, SH3BP2, TEKT4P2, FOXA2, DHX58, DIDO1, CHRNA6, KCNIP3, PPARA, DTNA, GJB3, BBS1, PTPRO, KIF17, EPN3, ZNF672, ARHGAP27, IL22RA1, TRIM25,
PAQR6, CLDN22, PROK2, PEF1, ALPG, ADAMTSL5, PXDNL, KATNAL2, CADM3, OPALIN, DENND5A, TLX1, CD84, C1orf226, GPR17, SLC35F6, AMZ1, GPATCH8, ARNT2, CD59, VPS28, TAB1, LTO1, PARP9, KLF6,
WASHC1, FAM180A, DGCR8, DDHD2, LHCGR, NKX2-1, SYCP2, MEDAG, RNLS, ORAI1, RASL10A, NACC1, NDUFS1, RAB3B, GRAMD2A, LZTR1, EPB41L2, PLAC4, ZNF471, KLHL24, HABP4, GOLGA7B, S1PR3, PLEK, HIF3A,
GLIPR1L2, KLHL25, TRAF3, NR2C2, FGF1, PPM1B, ZNF285, PRR35, ANTXR2, SASH1, SLC6A4, SLC1A7, PLEKHG4B, BEST1, RRM2, MPHOSPH8, CD34, PTBP1, FGF7, EXD2, MKNK1, KIAA1549L, HDAC9, TMEM52B, SPRED2,
BRPF3, MAPK9, DHFR2, FOXRED2, ZNF621, B3GNT9, LPAR1, ZNF488, NR3C2, ANKH, RTL5, ENAM, HSPA12A, RBM15B, WDR4, ZBTB8B, NOX4, DROSHA, ALDH1L2, PISD, ZNF436, LSM14B, SNED1, SYS1, GATAD1,
GRPEL2, MAGIX, C2orf72, ANKRD17, SFMBT1, TMEM216, DST, SIRT5, CPNE8, ARID3A, SH3BGRL2, FERMT1, TRARG1, ATP11B, VANGL2, SLC15A1, CEP57, ZFR2, CEP70, GPLD1, SLC37A1, RIMBP2, ATP1B2, VPS18, RBM41,
RAB15, ATPAF1, TP53I11, ZNF80, DNAJC16, RAB11FIP5, CCL3L3, XYLT1, KPNA4, TNPO1, TIMM22, CNRIP1, ZNF552, CELF2, MAFG, LEKR1, OSMR, ALDH4A1, GBX2, TSPAN2, SBSPON, PIP, INPP5E, CCL3L1, ZNF419,
GBP5, C1QTNF9, CCL3, NHLH1, LRRN4, EVI2A, MAP6, EXOC3-AS1, LPCAT1, SETX, GPR88, VPS26C, APRT, SCN2A, ARRDC2, CELF3, PCGF3, PLPP5, NEFH, ZNF780A, RHOQ, PHPT1, URB1, CD163, UBE2K,
ARL3, ABCD1, PAXBP1, MTSS2, NOL4L, SERINC3, RLF, FOXI1, ASTN2, VSIR, ANO1, RGMA, FFAR4, ZNF814, DHFR, UNC13B, TMEM74, ZNF516, NFYC, ZNF780B, CACTIN, NXPE3, NRF1, NEXMIF, PTPRF,
NLN, TLCD2, SLC4A1, MICAL2, NDUFAF6, ZNF329, FANCC, ZNF93, CAMK1G, KCNU1, MSMO1

Gene list: hsa-miR-644
microRNA 644a. microRNAs (miRNAs) are short (20-24 nt) non-coding RNAs that are involved in post-transcriptional regulation of gene expression in multicellular organisms by affecting both the stability and translation of mRNAs. miRNAs are transcribed by RNA polymerase II as part of capped and polyadenylated primary transcripts (pri-miRNAs) that can be either protein-coding or non-coding. The primary transcript is cleaved by the Drosha ribonuclease III enzyme to produce an approximately 70-nt stem-loop precursor miRNA (pre-miRNA), which is further cleaved by the cytoplasmic Dicer ribonuclease to generate the mature miRNA and antisense miRNA star (miRNA*) products. The mature miRNA is incorporated into a RNA-induced silencing complex (RISC), which recognizes target mRNAs through imperfect base pairing with the miRNA and most commonly results in translational inhibition or destabilization of the target mRNA. The RefSeq represents the predicted microRNA stem-loop. [provided by RefSeq, Sep 2009] (NCBI Entrez Gene Database, 693229)
Link: http://www.targetscan.org/cgi-bin/targetscan/vert_70/targetscan.cgi?mirg=hsa-miR-644
